Organism: Homo sapiens
Source: ChEA3 tissue library, urinary
Content: genes co-expressed with the factor in samples of this tissue

Co-expressed genes (300):
SFN, PITX1, DSG3, KRT4, RHOV, FABP12, PKP1, VSNL1, KRT15, HR, KRT5, CASP1P2, PGLYRP3, SMCP, RNASEH2CP1, S100A9, LGALS7B, ALOX15B, SLC25A5P4, CYMP, BARX2, S100A8, GJB5, DUX4L7, LYPD3,
RP11-61D1.2, FABP5P7, LY6D, RP11-347H15.1, ANXA8L1, PRYP3, SACK1C, ZNF750, RP1-20N18.10, CARD18, TRIM29, DUX4L8, GM2A, GABRQ, ADH7, MMP28, CYCSP6, FOXN1, ANXA8, FABP5, AC007742.3, ELOCP26, OTOP3, RPS2P25, SOX15,
PRY, ANXA1, P2RY2, AC012078.2, GBP6, DUX4L20, DUX4L22, DUX4L23, DUX4L24, RP11-368J22.2, RPL31P53, CDY5P, CDY9P, DSC3, CRYBG2, CALML3, DSP, KRT13, CARD17P, NOTCH1, KRT16, TMEM79, CT45A10, FOXL2, SERPINB3,
AC010677.5, SPRR2C, ZNF385A, KRT6B, H3C4, PGBDF, SH3PXD2A, SULT2B1, MREG, CSTA, GM2AP1, LGI3, HS3ST6, CERS3, PKP3, RP11-754I20.1, FXYD6P1, BICD2, HSPB1, PRSS12, RHOD, CLEC2A, TP53AIP1, CRABP2, PITPNM3,
OR7M1P, RP11-373A6.1, LAD1, TINCR, H3C11, NRARP, VN1R21P, CASP1, KCNK7, RP11-191A15.1, REEP4, RP11-432M8.17, RARG, RIPK3, RP11-69L16.6, CAPNS1P1, NECTIN1, S100A14, GUCY2D, PERP, INPP5D, DUOX1, BNC1, ZNF185, TFAP2E,
GJB3, MYBPHL, TRIM49, CAPNS2, PGLYRP4, DUSP7, CELSR2, FAT2, A2ML1, ARHGEF37, MALL, S100A16, TRIM53AP, SAGE1, KLK11, SLC9A3P2, ADCY7, JUP, TRIM49D2, RP11-432M8.11, IRF6, IPPK, CLCA3P, CICP19, SERPINB1,
TRIM49C, MSGN1, ST6GALNAC2, RP11-432M8.9, FRMD8, GNA15, TTC22, ALDH3B2, SYTL1, FXYD5, PHLDA3, RAB3D, GALNT5, SACK1G, PRYP2, TRIM53CP, SCGB1A1, RP13-362E11.3, NMU, S100A12, OLFM4, CUL9, CARS1P2, SRY, TMEM229B,
MYH1, TRIM7, S100A2, TMPRSS11A, HEBP2, FUT3, MICALL1, PPP1R13L, LIMK2, DEFB126, SPRR1B, CYSRT1, PCDHB8, RAB7B, DQX1, TRIM51BP, USH1G, CT45A5, RP11-471M2.4, ZBTB7B, PRAMEF34P, EPHA1, CLCA2, TRIM48, PLEKHN1,
INKA1, HK1, LRATD1, KRT16P3, MYH4, GPR87, RP11-48O20.5, CTC-830E23.1, DBX2, RIN1, OR4A1P, ACTG1P12, CPA6, MKNK2, PRICKLE3, NCK2, TNK1, DUOXA1, ZBTB7C, ARSFP1, AHNAK2, MAB21L4, KRT6A, ARHGEF34P, PACSIN3,
SLC1A3, RP11-321E2.13, RP11-539E17.3, TRIM49B, CRYBG1, ITGA6, IL20RB, GPC1, NBEAL2, VPS18, H1-5, TRIM51G, NIBAN2, CDC42EP1, SSU72P6, RP11-572H4.1, SMARCE1P2, CTC-458A3.1, SACK1B, MN1, IRX5, FXYD3, RP11-554D14.4, RP13-177J6.1, RP13-177J6.2,
KRT6C, ABTB3, CLTB, ADAMTSL5, TBCD, INPP1, MBD3L2, CDCA4P2, CAMSAP1, PRAMEF8, CLDN7, PRAMEF12, LAMB3, TAS2R60, TRIM43B, TYMP, RP11-432M8.13, TEX2, RAPGEFL1, RYR1, PARD6G, WNT10A, CIMAP2, GAS2L2, CLEC7A,
CNOT12, MBD3L3, TPD52L1, MYH13, RP11-143E21.1, RP11-432M8.12, SPATA18, DSC2, FZD10, PPL, SERPINB5, TRIM53BP, PRAMEF7, TMEM40, DIP2B, NOTCH3, UBTFL7, ADGRF4, PRAMEF15, ATP2A1, RP11-432M8.8, RP6-60B16.1, KLK12, RP11-25P11.2, DENND2C

Transcription factor: HES2 (hes family bHLH transcription factor 2)
